# Coronal craniosynostosis

Organism: Homo sapiens
Source: DisGeNET, all sources
Class: Disease or Syndrome

Score 0.3 or more (1):
TCF12

Score 0.1 to 0.3 (18):
FGFR3 TWIST1 ZIC1 EFNB1 FGFR2 FGFR1 GTF2E2 IL11RA P4HB POR MASP1 RECQL4 SEC24D SLC25A24 RAB23 BPNT2 ALX4 CCBE1

Score below 0.1, mostly text-mined (1):
BCL11B

UMLS: C1856266
